Transcription factor: ZIM3 (zinc finger imprinted 3)
Species: Homo sapiens
Database: ChEA3 tissue library, ovary
Content: genes co-expressed with the factor in samples of this tissue

Co-expressed genes (300):
UNGP1, KCNJ15, AC090453.1, OR10J6P, RBPJL, GAL3ST2, AC011242.5, ASPA, EIF4BP9, AF196972.4, EEF1GP6, DNAJC28, AC002543.2, TAS2R6P, CLEC4D, MTND6P18, GLULP4, JKAMPP1, OR4A45P, PKDREJ, YBX2P1, RP5-875O13.7, KCNA1, RP11-420J11.1, PRELID1P2,
IGLV3-32, RP11-452D2.1, KCTD9P2, RP3-467N11.2, RP11-561N12.8, RP11-831F12.3, DDX59, RP11-537I16.2, RP11-123J14.4, AL772307.1, RP11-54I5.1, RP3-323K23.3, RP11-667K14.8, POM121L10P, PTPN2P1, SFTPA2, CDHR4, LIPF, GPR79P, CTB-162E12.1, ITK, NPM1P38, AC018804.6, OR10V3P, ZNF385D,
INTS6P1, ADAT1, RPS10P16, RP11-713C19.2, PNKDP1, MPIG6B, PPP1R14BP2, CTB-75G16.1, RP11-468E2.6, RP11-347C18.4, GS1-164F24.1, SLC4A1, RP11-1094M14.7, HTN1, AC069063.2, RP11-486G15.1, PPIAP7, UPP2, RP11-248J23.7, HEATR4, ZDHHC8BP, LRRC43, RP3-370M22.8, ACSM6, RPL7P12,
RPL15P3, ZNF135, TCP10L2, DPY19L1P2, DNM1P34, ABCB10P1, MYL3, DNAJC5B, EIF4EP3, RP11-325P15.1, KRT8P49, GJA9, H3P16, MRPS17P1, INSYN1, RP4-591B8.2, AC092610.12, MIER2, DEFA10P, RPL21P44, BTBD3, MTCO1P25, OTOR, MAGEA8, ALG1L15P,
HFE, YPEL5P2, MRPS31P5, ZNF969P, SIGLEC18P, FBXO36, MAN1C1, KRT18P29, SH2D3A, RP11-793H13.10, RP11-267M23.6, USP17L8, RP11-454F8.2, RP11-737O24.3, ZNF671, RP9, FNBP4, IL17RD, BDKRB2, ACTG1P4, RP11-193H5.7, RP4-701O16.5, FDPSP7, INSC, RP4-559A3.7,
RP11-204C16.4, OR51G2, ZNF773, SPATA31G1, DMC1, SHOX, RP1-241P17.4, FSAF1, OR7E2P, IL17A, ASS1P2, MS4A7, HMBOX1, OPN1MW2, OPN1LW, GSDMA, AC129778.2, NME7, RP11-153M7.1, PRSS46P, AL023806.1, CSAG2, RPL7AP8, VPS52, PROCA1,
ABR, ADAMTS7P4, DNAAF10, BCL7B, RP5-827A12.2, BNIP3P41, CTC-287O8.1, C2orf15, ACTG1P10, JAK2, AC006386.1, AC012005.1, RPP14, CFAP69, RP11-597A11.4, RP11-51O6.1, SCGB3A2, AOC4P, CCDC62, HVCN1, CD209, GMPS, AC024560.3, ZNF835, FAM90A27P,
ZNF683, CICP27, TERB1, DNAJC19P9, TTLL5, GEMIN6, RP11-47G11.2, FRMPD1, VPS33A, CAMKK1, BRSK1, ERCC4, SLC14A1, SHC4, PLEKHD1, SHE, TAS2R39, GRIA4, RSKR, PPM1M, GCSAM, TTC23, RP11-175P13.3, MAP3K7CL, NIM1K,
MMEL1, SERBP1P1, RP11-231N9.1, PGAM1P11, NRIP3, RPL36AP21, BEND4, SMYD4, RP11-834C11.7, TPM3P6, PSD, ZNF70, THAP12P7, SAYSD1, ZNF667, TMEM78, FES, RP11-284B18.3, BCO2, FAR2P2, SCIMP, APOBEC3C, GJD4, CH17-64J14.4, SLC25A45,
XXBAC-BPG181M17.5, CSNK1E, TTC34, CEP57L1, RPP38, PLA2G4D, CALHM5, AC005752.10, MIPEPP1, LILRB5, PRR23C, HSDL2, KRT18P57, HTR5BP, FAAP24, AC112198.1, CNOT2, MISFA, RP11-346I3.2, SIGLEC9, RP11-34P1.1, CCT6A2P, ZNF501, ANKS3, SNRPD1,
TTLL6, ZNF324B, CDKL1, DSTNP4, TRPV1, RP11-635O16.1, RTBDN, IGBP1P3, AC009060.2, RP11-15G8.1, RPL23AP23, CLEC7A, RP11-616K22.1, CTD-2057J6.2, EFHD2, RP11-96L14.7, AC064850.4, BTBD7P1, RAC1P6, RP11-65N13.6, ZNF549, CNOT7P2, ACE3P, SPIN2A, OR10AB1P,
GOLGA8N, IGBP1P5, UTY, RP11-206P5.1, AC005255.6, NAT8B, RP11-261C10.8, PMS2P11, RPL23AP93, ALOX12P1, TNPO1P3, RBM22P1, NOC2LP2, RP5-828K20.1, RP11-390M11.1, ZNF544, DUX4L51, SEZ6L, LRRC36, AC009274.6, ENO1P3, CMAHP, HSP90AB2P, RP11-575G13.2, BMP2KL
